Organism: Homo sapiens
Source: ChEA3 tissue library, breast
Content: genes co-expressed with the factor in samples of this tissue

Co-expressed genes (300):
ZP3, RP11-544H14.1, MED15P6, RP11-615I2.3, KRT18P4, AC090505.5, PRAMEF26, GSTA5, AC007136.1, RP4-593A12.1, NEK4P2, MRPS33P3, PRDX3P3, AC009014.3, GAMTP2, LLNLF-136C3.1, RFPL3, RP11-478B9.3, FEM1AP4, CCDC149, NUTM1, MTND2P20, CDK20, TAAR5, DKKL1,
TMEM97P2, CEACAMP5, EXOSC3P2, AC069154.4, IGHV2OR16-5, FAM220BP, OLIG3, MIPEPP1, KCNK16, RP11-434C1.5, OR52A1, ABC9-43961700F1.1, CCL17, HNRNPA1P40, RP11-118D22.3, OR6C4, AKR1D1P1, RP11-575G13.3, AKR1B1P6, KRTAP9-3, OR5B3, RP11-48O20.5, RP11-158L12.2, ANKRD63, RP11-88L20.1,
SOST, MED15P7, RP11-359P18.5, AC073091.2, MYCLP2, MTCYBP10, CTD-2343P13.1, GGTLC5P, TMEM273, AC073150.6, RP11-278L15.4, RP11-385M4.3, AC004987.10, FLYWCH1P1, GPHA2, HNRNPA1P69, RP11-98L5.5, RP11-224O19.5, CA15P1, CTC-327F10.1, MAGEB5, TECTB, RP11-21G20.4, KRTAP10-10, INKA2,
KRTAP9-2, AF121897.4, AC007908.1, FEM1AP2, RP4-614C10.1, RP11-638O6.1, ELOCP32, OR52B2, RP11-758H6.1, RP11-278L15.3, RP11-98P2.1, GGTLC4P, MTHFD2P4, ANKS6, RPS12P15, IGHV3OR16-16, LINC02694, ARL5AP2, CCNB1IP1P1, RP11-427E4.1, REXO1L3P, RP5-1059H15.1, RP4-810F7.1, QRSL1P2, OTOG,
RABL2B, AL133247.3, ELOCP30, CDIPTOSP, HOXB1, IGKV2OR2-1, CTD-2315A10.2, RP11-365D9.1, TBC1D22A, RFPL3S, DNAJB3P, RP11-366M4.18, RP4-663N10.3, UNC93B6, RP4-753D5.3, ATOH1, MTND4P25, MTND4P21, P2RX6, GGT3P, TP53TG3GP, STRCP1, AKR1B10P1, RCC2P7, CCDC187,
RP11-295B17.6, DCAF13P3, RPL7P25, PLEKHD1, OR5AK3P, RP11-740D6.3, HYAL6P, SPATA31C2, FEM1AP1, RBFOX3, RP11-265D19.7, ACCS, PHB1P2, RP11-12A20.4, OR51R1P, CTD-2008P7.7, GLI1, AC005077.5, C9orf85, JADE2, RAB9BP1, RP11-138A23.1, BPIFA4P, PRAMEF11, AL360294.1,
RAET1M, RP11-228G3.1, GOLGA2P1, OR1P1, GGT8P, MTND6P10, CCNT2P1, NUP210P1, CTD-2336O2.2, TRBV6-4, MTND5P23, OR4R3P, RP11-813B8.2, PIP5K1P2, CICP13, CCDC140, HMGB4, RP4-609E1.2, RP11-428F18.2, RP11-986E7.2, TEX56P, PRPH, RP11-249C24.12, CFC1B, RP11-191L9.5,
GPR61, OR8B12, KRTAP9-8, ESCO1, RNF138P2, MROH3P, KRTAP12-3, ZNF526, RNF113B, CDC20P1, RP11-505K9.3, GUCY2GP, ZNF16, OR51I1, YRDCP2, C19orf84, RCC2P5, OR10AF1P, SATL1, PHKBP1, LILRP1, ARGFXP1, GRAMD4P1, NME1P1, RP11-144A16.5,
RPL5P16, STRC, SPATA22, CES4A, PHB1P14, RP6-186E3.1, C2CD4D, SIGLEC11, ZNF214, RP11-272M24.2, RP3-455E7.1, BNIP3P2, C1orf94, SPDYE19P, RP11-507J18.1, CFL1P7, HCN4, RILP, RP11-344L13.1, EIF2AP4, RP3-486D24.1, AF003529.2, IGHVIII-67-4, OR10J6P, AC074117.13,
OR7E4P, RP11-841C19.4, AC009541.1, GTF3AP6, CCL24, RP3-474G15.1, RP11-96K14.1, IL31RA, MTHFD1P1, OR10N1P, TUBB8P5, UBE3AP2, GPN2, KLF14, OR51E1, GAS2L2, BCLAF1P1, GGTLC3, GOLGA8S, DDX39BP2, AC213203.1, CSTP2, ZNF790, ANKRD33, IGHV1OR15-2,
KRT18P3, GPR3, IDH3G, ZNF346, FSD1, AL928654.7, KRT18P45, ZNF587P1, KRT18P24, RP11-468N14.10, RP11-534I8.1, KLF18, TPTE2, PPIAP7, HAUS8, OR5AL1, RP11-12A20.13, PRAMEF17, PTGER1, VN1R96P, ACER1, FAR2, RP11-834C11.12, CEND1, OR52E2,
OR52S1P, SEBOX, ARF4P4, STKLD1, SNX18P23, RP11-265D19.6, RPS11P6, NPC1L1, ZNF705G, RP13-580B18.2, GS1-259H13.13, KIR3DS1, RP11-1036F1.1, CCT6P2, RPEP5, SACK1H, OR5AR1, ITIH6, IGHV3-47, OR4K16P, KRT18P61, AC020983.5, POU5F1P7, OR4F5, APOO

Transcription factor: VAX2 (ventral anterior homeobox 2)
